FAR/SIP/STRIPAK complex
Aspergillus nidulans FGSC A4, Gene Ontology annotations

A conserved protein phosphatase type 2A complex which contains a protein phosphatase type 2A, a protein phosphatase regulatory subunit, a striatin, an FHA domain protein and other subunits (at least six proteins). In fission yeast this complex negatively regulate the septation initiation network at the spindle pole body.

Identifier: GO:0090443
Synonyms: SIN inhibitory phosphatase (SIP) complex; SIN inhibitory phosphatase complex; SIP complex; striatin interacting phosphatase and kinase complex
Parent terms: is a protein-containing complex
Aspect: cellular component
Evidence codes: IBA biological aspect of ancestor; IEA electronic annotation

Genes annotated directly (4):
- ANIA_00164 (putative serine/threonine-protein kinase ppg1A): part of, IBA
- ANIA_04085 (protein phosphatase 2A structural subunit TPD3): part of, IEA
- ANIA_06611 (FAR11/STRIP family protein): part of, IBA
- ANIA_08071 (protein strA): part of, IBA
